Disease: post-traumatic stress disorder
Species: Caenorhabditis elegans
Database: Alliance of Genome Resources disease annotations
Description: An anxiety disorder which results from a traumatic experience that results in psychological trauma.
Identifier: DOID:2055
Synonyms: acute post traumatic stress disorder; chronic post traumatic stress disorder; delayed onset post traumatic stress disorder; post-traumatic neuroses; posttraumatic neuroses; posttraumatic stress disorder
Parent terms: is a anxiety disorder; is a acute stress disorder
Evidence codes: IEA electronic annotation

Associated genes (10):
- ced-9 (Apoptosis regulator ced-9): marker via orthology, IEA based on Bcl2 (Rno)
- hsp-3 (Heat shock 70 kDa protein C): marker via orthology, IEA based on Hspa5 (Rno)
- hsp-4 (Endoplasmic reticulum chaperone BiP homolog;Heat shock 70 kDa protein D): marker via orthology, IEA based on Hspa5 (Rno)
- nmr-2 (Ionotropic glutamate receptor C-terminal domain-containing protein;PBPe domain-containing protein): marker via orthology, IEA based on Grin2a (Rno)
- npr-24 (G-protein coupled receptors family 1 profile domain-containing protein): implicated via orthology, IEA based on OPRM1 (Hsa)
- npr-28 (G-protein coupled receptors family 1 profile domain-containing protein): implicated via orthology, IEA based on OPRM1 (Hsa)
- pdi-3 (Protein disulfide-isomerase): marker via orthology, IEA based on Pdia3 (Rno)
- tph-1 (Biopterin-dependent aromatic amino acid hydroxylase family profile domain-containing protein): marker via orthology, IEA based on Tph2 (Rno)
- unc-44 (AO66 ankyrin;Ankyrin-2;Trans-sialidase;UNC-44;ZU5 domain-containing protein): implicated via orthology, IEA based on ANK3 (Hsa)
- W08F4.3 (Sigma non-opioid intracellular receptor 1): implicated via orthology, IEA based on Sigmar1 (Rno)
